negative regulation of peptidase activity (GO:0010466)
Drosophila melanogaster, FlyEnrichr library GO Biological Process GeneRIF Predicted zscore

Set type: genes predicted for the term from their co-expression with genes already linked to it

Genes (22):
- Ada3 (transcriptional Adaptor 3)
- Cbp80 (cap binding protein 80)
- ci (cubitus interruptus)
- CtBP (C-terminal Binding Protein)
- Dlish (Dachs ligand with SH3s)
- ec (echinus)
- ed (echinoid)
- exd (extradenticle)
- fj (four-jointed)
- hpo (hippo)
- Inx2 (Innexin 2)
- Inx3 (Innexin 3)
- Lac (Lachesin)
- mth (methuselah)
- ptc (patched)
- robo2 (roundabout 2)
- shg (shotgun)
- smo (smoothened)
- Tollo (tollo)
- trn (tartan)
- wg (wingless)
- wls (wntless)
